Organism: Homo sapiens
Source: Enrichr library Tissue Protein Expression from ProteomicsDB
Set type: proteins with high abundance in a cell line or tissue by mass spectrometry
Resource: https://www.proteomicsdb.org/

Genes (301):
ABCG2, ABHD8, ACBD6, ACBD7, ACSL6, ADAM12, AK5, AKAP14, ALPK2, AMD1, ANKS6, ANO2, AP4S1, AREG, ARHGAP28, ARK2N, ASB6, ASF1B, ATAD2B, ATP2B3, B9D1, B9D2, BACH1, BAP1, BICD1,
BIRC2, BMP10, BMP15, BNIP3, BTN2A1, C9orf40, CALCOCO2, CAPN13, CARD6, CBL, CCDC62, CCL17, CCNA2, CD72, CDC26, CDC6, CEBPZ, CENPM, CHD6, CKS1B, CKS2, CLCN5, CLCNKB, CLGN, COL21A1,
CPA4, CREB3L3, CSAG2, CTIF, CTNNBIP1, CTU2, CUL9, DDX20, DDX3Y, DGCR6, DHX57, DIAPH3, DICER1, DIP2A, DKK3, DMRTC2, DNAH1, DNAJC6, DNAL4, DNASE1L3, DNHD1, DNLZ, DOCK4, DPH2, ECD,
ECT2L, ELAVL3, EMCN, ENTHD1, EOMES, EPG5, EPHB1, EPOR, EVX2, FAIM, FAM111A, FAM171A1, FANCA, FAT1, FBXL5, FBXO16, FBXW9, FER1L6-AS1, FEZ2, FGF19, FIGN, FNDC5, FXR2, FZD8, GABRA3,
GAS2L1, GFPT2, GHRH, GINS1, GLP1R, GNB1L, GNL2, GPATCH1, GPR19, GREB1L, GRIA4, GTF2H3, GTF2H5, HAUS1, HAUS3, HEG1, HERC1, HOXC13, HTRA4, IDO1, IFITM3, IGHMBP2, IL15, IL17RE, IMP3,
INHBE, INPP5B, INSIG1, ISL2, ITGA10, KCNMB3, KEAP1, KIAA1328, KIT, KLHL11, KLHL22, KLHL28, KPNA5, LGI2, LIG4, LIMD2, LLPH, LRRC36, LYST, MADD, MAGEB2, MAGEL2, MAP1LC3A, MCF2L, MED12,
MED14, MED27, MGARP, MID1, MITD1, MMACHC, MPV17L2, MRPL33, MRPL50, MRPL51, MRPS18C, MT1E, MTBP, MTMR2, MYH13, MYO16, MYO5A, NECTIN1, NEDD1, NEK5, NIP7, NLRP10, NPTXR, NSUN5P2, OCSTAMP,
OR2I1, OR2Z1, OR56B2, OR5AC2, PARP16, PCDHB7, PCDHGA4, PDE10A, PDE4DIP, PDE7B, PDGFD, PDGFRA, PIEZO1, PIK3C2A, PIK3CD, PIKFYVE, PLAU, POGK, POP4, POP5, PPP4R4, PREPL, PRR23E, PRSS23, PSTK,
PTX3, PWWP3B, RABGAP1L, RAC3, RAF1, RBFOX1, RFLNB, RGS14, RGSL1, RIPK4, RMC1, RNF113A, RPGRIP1, RPS19BP1, RPS4Y1, RUFY2, RXFP2, RYR2, SAC3D1, SAP30, SENP3, SERPINB2, SH2D1B, SH2D6, SHCBP1,
SHROOM2, SIGLEC8, SIX1, SIX2, SKA1, SLC25A16, SLC25A18, SLC25A37, SLC28A3, SLC2A6, SLC35F2, SLC43A3, SLFN11, SNRPB, SPATA2, SPATA24, SREBF2, ST3GAL3, STRA13, STYX, SYNC, SZT2, TASOR2, TBX15, TCP11L1,
TEP1, TEX47, TFPI, TIMP3, TMC6, TMEM132A, TMEM74, TNFRSF12A, TP53, TRAPPC6A, TRIB1, TRIB2, TRIM16, TRIM6, TRPC7, TRPV3, TRUB2, TSPYL1, TTC14, TTC28, TTC32, TTL, TUBGCP4, TUSC2, TWSG1,
UBASH3B, USP22, USP32, USP40, WDFY3, WDR47, WDR5B, WRAP53, XIAP, XKR6, YEATS4, ZFAT, ZNF137P, ZNF148, ZNF248, ZNF267, ZNF404, ZNF416, ZNF451, ZNF532, ZNF563, ZNF585B, ZNF597, ZNF888, ZNHIT2,
ZSWIM9

Set: SF-268 cell
